GO0043931 ossification involved in bone maturation
Homo sapiens, miEAA, miRWalk GO mature

microRNAs (20):
hsa-miR-31-3p, hsa-miR-155-5p, hsa-miR-124-3p, hsa-miR-133a-3p, hsa-miR-1-3p, hsa-mir-31, hsa-miR-221-3p, hsa-miR-320c, hsa-miR-25-3p, hsa-miR-215-5p, hsa-miR-31-5p, hsa-miR-185-5p, hsa-miR-200c-3p, hsa-miR-214-3p, hsa-miR-375-3p, hsa-miR-192-5p, hsa-miR-146b-5p, hsa-miR-122-5p, hsa-miR-484, hsa-miR-335-5p
